abnormal bone trabecula morphology
Mus musculus (genes given as human orthologs), Harmonizome dataset MPO Gene-Phenotype Associations

any structural anomaly of the network of intersecting plates and spicules in cancellous bone which form a meshwork of intercommunicating spaces filled with blood vessels and marrow; in mature bone, the trabeculae are aligned in parallel with the lines of major compressive or tensile force (Mammalian Phenotype Ontology, MP_0010867)

Link: http://www.informatics.jax.org/searches/Phat.cgi?id=MP:0010867
Set type: phenotype
Association: gene-phenotype associations from phenotyping studies of knockout mice
Measurement: association by various assays depending on phenotype

Genes (85):
ABCB4 ABHD5 ADIPOQ AGER AGTR2 AKR1A1 APOE ATF4 CAV1 CCN3 CCR2 CD68 CEBPB CHSY1 CLCN7 CLDN18 CLEC2D CNOT3 COL1A2 COL2A1 CSF1 CTHRC1 CTSK CYP19A1 EIF4E3
FAM20C FARP2 FBLIM1 FBN1 FIG4 FOS FZD9 GALC GALNT3 GATA1 HIVEP3 IGF2 IL10 INPP4B INPP5D JAK1 JDP2 KL KLF10 LMNA LRP5 LRRK1 MCPH1 MGP MIA3
MIGA2 NACA NBR1 NCOR2 NLRP3 NPR2 NPR3 PDIA3 PHF20 PHOSPHO1 PTHLH PTPN2 PTPRE RASSF2 ROR2 RPS6KA3 SBNO2 SH3BP2 SIGLEC15 SLC39A14 SLC5A1 SLC5A2 SMPD3 SOST SRC
SUCO TMEM119 TMEM64 TNFRSF11A TNFRSF11B TNFSF11 TWSG1 TYROBP WWOX XYLT1
